Organism: Canis lupus familiaris
Source: Gene Ontology annotations
Aspect: biological process
Evidence codes: IEA electronic annotation

Genes annotated directly (3):
- ATP2A2 (ATPase sarcoplasmic/endoplasmic reticulum Ca2+ transporting 2): involved in, IEA
- MYH7 (myosin heavy chain 7): involved in, IEA
- MYH15 (myosin heavy chain 15): involved in, IEA

Further genes annotated to more specific terms (109):
HTR7, RCSD1, INS, CHRNB1, MYH3, CACNA1D, MYOZ3, EDNRA, MYLK, PTGER3, TIFAB, KCNE3, CLCN1, MYL11, SCN10A, MYH4, A0A8I3PYI8, TMOD1, RYR1, TNNT3, CTF1, LMOD3, MYH2, LMOD2, A0A8I3MQN7,
GLRA1, A0A8I3P4I4, CSRP3, KCNH2, MYL3, CASQ2, EDN3, STAC, EDNRB, MYL4, TNNI2, TTN, DLG1, KCNQ1, RYR2, TNNC1, KCNIP2, SYNM, MYH1, KCNA5, TNNI1, MYOC, BDKRB2, TPM2, STAC2,
SCN5A, TNNT2, KCNE5, MYOZ2, MAPK14, CALD1, SCN1A, RGS2, GAA, SNTA1, KLF15, SCN3B, TNNI3, CHRND, CHRNA1, SULF2, MYH13, MB, CFLAR, EDN1, KBTBD13, ATP2B4, CHRNG, ACTN3, LMOD1,
PGAM2, CACNB2, CACNA2D1, ATP1B1, TCAP, GATM, P2RX4, MYH8, A0A8I3NNI1, HTR1D, SCN1B, KCNMA1, NEUROG1, TPCN2, EDN2, MYOG, KCNE2, PKP2, P2RY1, TNNT1, RYR3, HTR2B, MYH14, VPS54, MYL2,
SCN11A, GRK2, SULF1, ROCK2, MYLK2, TMOD3, TMOD4, SCN2B, KCNJ8

GO term: muscle system process
An organ system process carried out at the level of a muscle. Muscle tissue is composed of contractile cells or fibers.
Identifier: GO:0003012
Parent terms: is a system process
Child terms with annotated genes: muscle contraction (96); muscle hypertrophy (6); muscle adaptation (8); relaxation of muscle (7)
